Gene list: C16orf57
Species: Homo sapiens
Database: Enrichr library BioPlex 2017
Set type: proteins that physically interact with the named protein or belong to its complex
Resource: http://bioplex.hms.harvard.edu/

Genes (23):
- PRPF19 (pre-mRNA processing factor 19)
- SNRNP200 (small nuclear ribonucleoprotein U5 subunit 200)
- CWF19L2 (CWF19 like cell cycle control factor 2)
- BCAS2 (BCAS2 pre-mRNA processing factor)
- WDR83 (WD repeat domain 83)
- RBM22 (RNA binding motif protein 22)
- ESS2 (ess-2 spliceosome associated protein)
- AQR (aquarius intron-binding spliceosomal factor)
- GPATCH1 (G-patch domain containing 1)
- SYF2 (SYF2 pre-mRNA splicing factor)
- PLRG1 (pleiotropic regulator 1)
- ISY1 (ISY1 spliceosome associated protein)
- CDC5L (cell division cycle 5 like)
- SNW1 (SNW domain containing 1)
- PPIE (peptidylprolyl isomerase E)
- CRNKL1 (crooked neck pre-mRNA splicing factor 1)
- EAPP (E2F associated phosphoprotein)
- KNSTRN (kinetochore localized astrin (SPAG5) binding protein)
- BUD31 (BUD31 spliceosome associated protein)
- DHX35 (DEAH-box helicase 35)
- CCDC12 (coiled-coil domain containing 12)
- CDC40 (cell division cycle 40)
- XAB2 (XPA binding protein 2)
